Disease: autosomal recessive severe congenital neutropenia due to CXCR2 deficiency
Species: Homo sapiens
Database: GenCC gene-disease validity submissions
Identifier: MONDO:0018487

Genes (1):
- CXCR2 (C-X-C motif chemokine receptor 2): moderate (autosomal recessive, Ambry Genetics); supportive (autosomal recessive, Orphanet) PMID:24777453
